Adipose visceral - Smooth muscle cells (cell type enriched in tissue)
Homo sapiens, Human Protein Atlas

Genes (120):
ABRA, ACAN, ACTA2, ACTC1, ACTG2, ADGRL3, ADRA1D, ART3, ASB2, CACNA1H, CASQ2, CAV3, CCN3, CHD5, CNN1, COL4A6, CSRP1, CSRP2, DBNDD2, DES, DGKG, DNAJB5, DNAJC5G, DSTN, DUSP26,
EDIL3, FBXL22, FHL5, FLNA, FOXC2, FOXL1, GAD1, GPR20, GRIK3, HEY2, HMCN2, HTR1B, IGFBPL1, INHBA, IRAG1, ITGA8, ITGB1BP2, ITIH1, ITIH3, JPH2, JPH3, KBTBD13, KCNA5, KCNH2, KCNMA1,
KCNMB1, KCNQ4, L1CAM, LBH, LDB3, LGR6, LMOD1, LTBP1, MAPK4, MRAP2, MUSTN1, MYH11, MYL9, MYLK, MYOCD, MYOZ1, NCS1, NIBAN1, NOL4, NOS1, NPAS4, NRXN3, NTF3, NTN1, NTRK3,
NTS, OCA2, OPCML, OR51E2, OTC, P2RX1, PALLD, PCDH10, PCDH11X, PCDH7, PCP4L1, PCYT1B, PDK3, PLN, PLP1, PRDM16, PRUNE2, PTCHD1, PTGES3L, RBM24, RCAN2, RERGL, RGS7BP, RYR2, SCUBE3,
SGCA, SLC30A3, SLN, SLURP2, SOX10, SRL, ST8SIA6, STAC2, SYNDIG1, TAGLN, TBXA2R, TENT5B, TMEM35A, TPM2, TRIM54, TTLL7, WFDC1, WNK2, XK, ZNF536
